Organism: Rattus norvegicus
Source: Alliance of Genome Resources disease annotations
Evidence codes: IEA electronic annotation

Associated genes (1):
- Atg4d (autophagy related 4D, cysteine peptidase): implicated via orthology, IEA based on ATG4D (Hsa)

Disease: spermatogenic failure 101
A spermatogenic failure characterized by male infertility due to nonobstructive azoospermia that has material basis in homozygous or compound heterozygous mutation in the ATG4D gene on chromosome 19p13.
Identifier: DOID:0070730
Synonyms: SPGF101
Parent terms: is a autosomal recessive disease; is a spermatogenic failure
